# JH-EsoAd1

Organism: Homo sapiens
Source: Enrichr library DepMap CRISPR GeneDependency CellLines 2023
Set type: genes whose CRISPR knockout reduces the fitness of a cancer cell line
Resource: https://depmap.org/

Genes (474):
CHD8, AMBRA1, TCERG1, VPS53, HSP90AA1, LAGE3, SLIRP, PPARGC1B, IST1, DRAP1, POTEM, ZNHIT1, C1D, SOCS5, FBXO11, DEGS1, ARPC2, SPPL3, ARHGAP29, USP18, GOLGA8M, CISD3, CAD, PPP1R35, PRRC2A,
SNRNP48, TEFM, SLC39A6, LLPH, C1QTNF4, ATP5PF, ZNF273, CROCC, EDC4, KMT2D, UQCR10, ARF1, CTNND1, ACACA, TEDC1, STRIP1, OST4, STARD7, CCNC, UTP14A, MYG1, IPO5, SLC25A26, EIF5AL1, LIN54,
DNAJC2, RHOA, INTS14, ITGB1, CYB5R4, TIAL1, TOR2A, MCMBP, KRABD5, OR4C46, PFAS, DDX1, PIAS1, UBAP2L, KRT31, CBLL1, DOLPP1, MED23, DCPS, SOX9, MPRIP, UBR5, ABHD17A, ZFP36L1, SLC39A10,
CTNNB1, GART, SERPIND1, PSMG1, MRPL12, PARD6B, UBA6, CRYGD, CAMLG, EZR, FAM168A, NSMCE1, HNRNPF, KRTAP4-3, NAA38, CA5A, PIGH, MALL, VPS36, ZFC3H1, CCDC47, IMMT, MED24, KRT33A, PCNX3,
MYBL2, UNC45A, MRPL58, NDUFAF3, PLEKHM1, MRPS27, AARS2, YEATS2, GET1, OR1E2, PNKP, HEMK2, DICER1, GADD45GIP1, HYCC2, CEP131, ATP5MG, CD2BP2, SOWAHC, MMGT1, KRTAP4-5, ARHGEF7, LCMT1, C18ORF21, GCN1,
TOX4, PDCD5, DPH1, TUBD1, CNOT7, SP1, COMMD3, SRRD, TSPYL5, RABIF, SOCS3, ELOF1, TMOD3, TMEM147, GATAD2A, MED25, CCDC93, EIF3K, RNF40, KDM8, ZNF638, RIC8A, DNLZ, NUP35, ORC3,
ICE2, UFC1, KRAS, CCDC22, POM121, GNB1, BIRC6, RAB10, AIFM1, H3-4, MGAT1, POC1A, INS, ATP5PO, DHX30, EFR3A, MED7, SLC3A2, EIF4E2, MAEA, RNH1, LGALS9, DOLK, FADD, ATP13A1,
YAP1, VPS35L, GTF3C6, PDCL, TNPO1, SLC7A1, WDR48, MESD, EMC2, EXOC8, MRGPRX3, ALG10B, UBE2F, STN1, MARCHF5, SPTLC2, RAD51B, EXOC2, YIPF3, JMJD6, BRAT1, TMEM167A, RSPH9, UNC50, EXOC4,
HNRNPA1L2, RTTN, SDHAF2, LCE1B, OR4A5, EMC1, GOLGA6L6, NAF1, EEF1E1, RBM12, TUBE1, PKN2, NSMCE4A, RANBP1, CEP44, LST1, DHODH, NDUFA13, EIPR1, CUL2, XRCC2, LAMTOR4, UPK1A, SKIC2, FOSL1,
FARS2, AASDHPPT, CNN2, TM2D3, ALG8, CAND1, DCP2, TAX1BP3, UBE4B, GLMN, SPATA31A7, WDR20, LTAP1, UBE2H, TIMM8A, WDR83OS, GOLGA8N, METTL1, FLII, GGNBP2, HNRNPA1, CDK5RAP3, ADSS2, EMC6, UMPS,
LSM14A, RBM10, ESCO2, KRTAP5-1, VPS26A, STXBP3, PTTG1, PSENEN, EGFR, RFK, USP32, UBE2V1, CERS2, POLR1G, NCSTN, RRAGC, EIF5B, COASY, GANAB, TBL1XR1, EMC4, NASP, MRPL11, TRMT61A, PALB2,
CHUK, DPM2, NAMPT, UFM1, C3orf38, CSNK1D, CCDC12, ANKRD11, VCL, RTRAF, ALG6, VPS52, HCN2, SETD2, FERMT1, ZC3H4, PAK2, GIGYF2, PPP6C, SLMAP, MT2A, ADAT3, PRDM10, DPM1, HEATR3,
HNF1B, TPRKB, ZNF593, WDR73, TIPARP, WDR26, STX4, UFL1, ENO1, TRIP13, WAPL, ODR4, TM2D2, NFATC2IP, TADA2A, TMEM165, EGR2, FAF1, CDC42SE1, HIGD2A, STAMBP, UBE3D, TACC3, ANKRD17, MED16,
MEAF6, YTHDF2, RBM18, MBTD1, CDC25A, TADA3, ATXN10, CNOT2, GJA3, GP1BB, CTNNA1, RELA, ANKRD49, COMMD8, SPICE1, SAR1A, C19orf25, MRE11, RCOR1, RBM33, PRKCI, VMA21, CCDC25, COMT, PPP6R3,
GMNN, TSLIG3B, RMND5A, BRD2, ZNF217, ADAT2, MIOS, PDCL3, UQCRQ, VOPP1, SLC7A5, DPM3, SHLD2, LIN37, THOC6, VPS4B, RRAGA, MGAT2, KRTAP5-3, TSR3, RAB7A, ATP7A, IDH3A, SCYL1, SPTSSA,
VEZT, SRRM2, NUP58, CITED4, RGP1, POTEF, ATP5ME, POT1, SDHB, C9orf78, MAN1A2, CSDE1, PPP2R2A, DGCR2, OR4N2, USE1, INTS13, HSPA14, TRMT6, GPAT2, CTC1, CD46, ASCC3, STT3B, TEN1,
TLN1, RIF1, UBA5, BIRC2, FAM50A, NCOA4, VPS16, MATR3, PHF12, SDHA, DLST, ARHGAP11A, PNISR, DPH6, TUBB4B, SLC25A51, CNOT9, WASF2, LIAS, LIN9, HEXIM1, SIGLEC11, MIIP, METTL15, FURIN,
BET1, SCG5, UBE2Z, MLX, NPEPPS, DIDO1, MRPL47, GOLGA8R, EHMT2, TEDC2, MED10, LRRC37A3, DDA1, NAA35, PCM1, MBTPS2, BTAF1, ZNF143, DVL1, TRMT10C, KRTAP9-6, UFSP2, KMT2B, WAC, IMPDH2,
GLRX5, SLC25A38, ITGA3, F11R, NCKAP1, NSMCE2, ILK, VPS29, CNOT11, ANKRD65, KRTAP4-8, GNL1, RNF168, TEAD1, INTS15, KDSR, UBB, STT3A, DNAJC21, RAB6A, COG4, SCAF1, MARK2, MED15
